Organism: Drosophila melanogaster
Source: FlyBase phenotype annotations (phenotypic class, or the anatomical structure affected)

Genes whose perturbation gives this phenotype (2):
- LanA (Laminin A): LanA<9-32> (embryonic stage) PMID:7781902
- shakB (shaking B): shakB<11> PMID:10079511; shakB<2> PMID:10079511

Phenotype: muscle cell of abdominal 6 ventral oblique muscle 4
Any muscle cell (FBbt:00005074) that is part of some abdominal 6 ventral oblique muscle 4 (FBbt:00058691).
Identifier: FBbt:00000885
Synonyms: A6 VO4 cell
Parent terms: is a muscle cell of ventral oblique muscle 4; part of abdominal 6 ventral oblique muscle 4
